CCR5 (Homo sapiens): relations recorded in curated interaction databases

CCR5 interacts with ACKR1 (IntAct) [PMID 18230715]; AFP (BioGRID/HPRD) [PMID 12176010]; ARL6IP5 (IntAct/HPRD) [PMID 15757671]; ARRB1 (BioGRID/HPRD) [PMID 12065593]; ARRB2 (BIND) [PMID 16093556]; C1QA (BIND) [PMID 16093556]; CCL11 (DIP/HPRD) [PMID 10477718, 11264152]; CCL13 (DIP/HPRD) [PMID 10477718]; CCL14 (HPRD) [PMID 11085751]; CCL16 (HPRD) [PMID 11470772]; CCL17 (IntAct) [PMID 28381538]; CCL2 (DIP/HPRD) [PMID 10477718]; CCL3 (DIP/BioGRID/HPRD) [PMID 9169459, 9334377, 9468473, 10477718, 11700073]; CCL3L1 (BioGRID/HPRD) [PMID 11449371, 11734558]; CCL3L3 (BioGRID/HPRD) [PMID 11449371, 11734558]; CCL4 (DIP/HPRD) [PMID 9334377, 9468473, 10477718, 10498628, 12427015]; CCL5 (IntAct/DIP/BioGRID/HPRD) [PMID 9207005, 9289016, 9334377, 10477718, 10488147, 11116158 and 4 more]; CCL7 (DIP/HPRD) [PMID 10477718]; CCL8 (DIP/HPRD) [PMID 9468473, 10477718]; CCR2 (HPRD) [PMID 11350939]; CD4 (IntAct/BioGRID/HPRD) [PMID 10816381, 15660419, 30542158]; CREB3 (IntAct) [PMID 15001559]; CST9L (IntAct/BioGRID) [PMID 21988832]; CTBP2 (IntAct/BioGRID) [PMID 21988832]; CXCR4 (IntAct/DIP/BioGRID/HPRD) [PMID 12429730, 15660419, 18632580].
CCR5 interacts with DNM2 (HPRD) [PMID 10477567]; EMP1 (IntAct/BioGRID) [PMID 32296183]; ETV5 (IntAct/BioGRID) [PMID 21988832]; GNAI1 (HPRD) [PMID 15251452]; GNAI2 (HPRD) [PMID 15251452]; GNAI3 (HPRD) [PMID 15251452]; GNAO1 (HPRD) [PMID 15251452]; GNAQ (HPRD) [PMID 15251452]; GRK2 (HPRD) [PMID 10085131]; GRK3 (HPRD) [PMID 10085131]; IL24 (IntAct/BioGRID) [PMID 21988832]; JAK1 (HPRD) [PMID 10037796]; JAK2 (BioGRID/HPRD) [PMID 11278738, 11591716]; LCK (HPRD) [PMID 11591716]; MYH9 (IntAct) [PMID 12421915]; ORM1 (HPRD) [PMID 11336643]; PIK3R2 (BioGRID) [PMID 11350939]; PRAF2 (IntAct/HPRD) [PMID 15757671]; PSMA5 (BioGRID/HPRD) [PMID 11877445]; PTK2 (BioGRID/HPRD) [PMID 10384144]; PTK2B (HPRD) [PMID 9446638]; SLC20A2 (IntAct/BioGRID) [PMID 28298427]; STAT1 (HPRD) [PMID 14674010]; STAT3 (BioGRID/HPRD) [PMID 11350939, 14674010]; STAT5A (HPRD) [PMID 10037796].
CCR5 interacts with STAT5B (BioGRID) [PMID 11350939]; TPST1 (BioGRID) [PMID 35420441]; TPST2 (BioGRID) [PMID 35420441]; TXK (HPRD) [PMID 11859127].